# TTT Hsp90 cochaperone complex

Organism: Danio rerio
Source: Gene Ontology annotations
Aspect: cellular component
Evidence codes: IBA biological aspect of ancestor; IEA electronic annotation

A Hsp90 cochaperone complex acting as an adapter between Hps90 and its substrates, members of the PIKK kinase family.

Genes annotated directly (1):
- tti2 (TELO2 interacting protein 2): part of, IEA; IBA

Identifier: GO:0110078
Synonyms: Tel2-Tti1-Tti2; TELO2-TTI1-TTI2; Triple T complex; TTT complex
Parent terms: is a protein-containing complex
